# Protein Synthesis: Tryptophan

Organism: Homo sapiens
Source: PathWhiz, Enrichment Map gene sets

Genes (80):
RPL41, RPL27A, RPS4X, RPLP0, RPS19, RPS11, RPL26, RPS25, RPL34, RPS7, RPL15, RPL13, RPL11, RPL31, RPS15, RPL38, RPL8, RPS24, RPL39, RPL35, RPL12, RPL21, WARS1, RPL5, RPL10,
RPS6, RPS26, RPS3, RPS17, RPL13A, RPL24, RPL29, RPS18, RPS12, RPS28, RACK1, RPL18A, RPL10A, RPS27, RPL19, RPL9P8, RPS23, RPS2, RPL17, RPL6, RPL23A, RPS29, RPL37A, RPL37, RPL30,
RPS5, RPL23, RPL14, RPS20, RPL36, RPS10, FAU, RPL35A, RPS14, RPS13, RPL32, RPL27, RPS15A, RPL4, RPL22, RPL18, RPL3, RPL28, RPS21, RPL7, RPL7A, RPS3A, RPSA, RPLP2, RPS8,
RPLP1, RPS9, RPS16, UBA52, RPL36A

Identifier: PW120526
